regulation of transport (GO:0051049)
Caenorhabditis elegans, WormEnrichr library Coexpression Predicted GO Biological Process 2018

Set type: genes predicted for the term from their co-expression with genes already linked to it

Genes (177):
pmt-1, ctsa-3.1, gtl-1, fbl-1, gpd-2, slc-17.5, asp-3, asp-2, alp-1, abt-4, kin-16, ctsa-2, haf-9, act-5, gpd-3, snf-3, tpi-1, pept-1, nep-2, cat-4, gcp-2.1, dlk-1, F02D8.4, vha-20, nkb-3,
cept-1, dhcr-24, aagr-1, mxl-3, glna-2, sulp-7, kcc-2, spp-5, aat-6, C18B2.5, catp-7, vha-6, got-1.2, mlt-7, acl-7, C04E12.4, acox-1.5, amt-4, srdh-1, dhs-28, sptl-1, R07E3.1, ace-2, Y47G6A.19, nduf-9,
spp-3, aldo-1, elo-2, pah-1, eat-6, cnnm-2, adt-2, saeg-1, pgp-3, gly-5, inx-16, aagr-2, nlp-40, hpd-1, trak-1, C31H5.6, C14H10.3, egl-8, F09E5.3, nhr-8, cdr-2, asp-1, ech-5, Y7A5A.1, daf-22,
F56F10.1, T16G12.1, bckd-1B, tdo-2, aqp-7, strt-10, ets-9, abhd-3.2, mans-2, folt-2, fshr-1, K12H4.7, nkb-1, ZC434.9, nspg-6, rhr-1, mrp-3, kin-2, pde-6, mrp-1, mup-2, hphd-1, snt-5, zipt-13, mlc-1,
kin-1, R102.4, nstp-2, aat-5, zipt-2.1, C26B9.5, Y32F6A.4, gba-1, nhx-8, B0303.11, AC3.5, K07E1.1, csq-1, acox-1.4, pept-3, unc-27, sma-5, mlc-2, Y16B4A.2, pcp-2, cpz-2, bcat-1, F21D12.3, gta-1, slc-36.2,
apy-1, let-754, prdh-1, asb-2, pcp-3, erm-1, Y32F6B.1, fut-8, pcp-1, tmem-135, spl-1, pmt-2, itr-1, vha-12, unc-9, vha-1, asp-5, fce-1, pxl-1, C01B10.3, haf-4, dpyd-1, cpr-5, pbo-4, vha-4,
gcy-28, irg-4, ctsa-1.2, elo-5, swt-7, smp-2, vha-14, nhx-2, pcp-4, lev-11, elo-1, F35C8.5, haao-1, endu-2, tax-6, vha-16, oatr-1, unc-43, gas-1, elo-6, R09F10.1, faah-1, ceh-18, cpr-9, gba-4,
bas-1, asg-2
